Organism: Candida tropicalis MYA-3404
Source: Gene Ontology annotations
Aspect: biological process
Evidence codes: IEA electronic annotation

Genes annotated directly (1):
- PEX11 (Pex11p): acts upstream of or within, IEA

GO term: peroxisome fission
The division of a mature peroxisome within a cell to form two or more separate peroxisome compartments.
Identifier: GO:0016559
Synonyms: peroxisome division; peroxisome proliferation
Parent terms: is a organelle fission; part of peroxisome organization
